# scapulocoracoid

Organism: Danio rerio
Source: ZFIN single-gene phenotypes, by affected structure or process
Aspect: zebrafish anatomy

The cartilage from which both the scapula and coracoid develop.

Genes whose perturbation gives this phenotype (5):
- sox9a (SRY-box transcription factor 9a): (aplastic) sox9a<tw37/tw37> ZDB-PUB-021030-1; (aplastic) sox9a<tw37/tw37> + MO2-sox9a + MO3-sox9a ZDB-PUB-021030-1; (decreased size) WT + MO2-sox9a + MO3-sox9a ZDB-PUB-021030-1; 4 more
- pdlim7 (PDZ and LIM domain 7): (bony projection absent) WT + MO4-pdlim7 ZDB-PUB-101027-1; (malformed) WT + MO4-pdlim7 ZDB-PUB-101027-1; (absent) WT + MO4-pdlim7 ZDB-PUB-101027-1; 1 more
- bbs7 (Bardet-Biedl syndrome 7): (morphology) WT + MO1-bbs7 ZDB-PUB-080408-14; (increased size) WT + MO1-bbs7 ZDB-PUB-080408-14
- sumf1 (sulfatase modifying factor 1): (absent) sumf1<la015919Tg/la015919Tg> (TL) ZDB-PUB-220622-49
- fgf24 (fibroblast growth factor 24): (absent) fgf24<t22030/t22030> ZDB-PUB-030702-3

Identifier: ZFA:0001455
Synonyms: coraco-scapular cartilage; scapulo-coracoid cartilage
Parent terms: is a pectoral fin cartilage; part of pectoral girdle
